Organism: Homo sapiens
Source: DSigDB
Evidence: ChEMBL activity

Targets (2):
- EHMT2 (euchromatic histone lysine methyltransferase 2): Potency 8912.5 nM
- KDM4E (lysine demethylase 4E): Potency 15848.9 nM

Compound: norfloxacin
